Organism: Mus musculus
Source: Gene Ontology annotations
Aspect: biological process
Evidence codes: IMP mutant phenotype

Genes annotated directly (1):
- Wnt4 (WNT family member 4): acts upstream of or within, IMP (occurs in thymus) PMID:18617424

GO term: immature T cell proliferation in thymus
The expansion of an immature T cell population by cell division in the thymus.
Identifier: GO:0033080
Synonyms: thymic T cell proliferation; thymocyte cell proliferation; thymocyte proliferation
Parent terms: is a immature T cell proliferation; part of T cell differentiation in thymus
